Syndactyly, type 2
Homo sapiens, DisGeNET, all sources

UMLS: C2699746
Class: Congenital Abnormality

Score 0.3 or more (1):
HOXD13

Score 0.1 to 0.3 (2):
IFT122, WDR19

Score below 0.1, mostly text-mined (12):
- FBLN1 (fibulin 1)
- SPD3 (Synpolydactyly 3)
- CD6 (CD6 molecule)
- GLI3 (GLI family zinc finger 3)
- HOXA13 (homeobox A13)
- HOXD@ (homeobox D cluster)
- HOXD8 (homeobox D8)
- HOXD9 (homeobox D9)
- RASSF8 (Ras association domain family member 8)
- KIF1B (kinesin family member 1B)
- IFT70B (intraflagellar transport 70B)
- EVX2 (even-skipped homeobox 2)
